Organism: Homo sapiens
Source: miEAA, miRTarBase mature

microRNAs (1):
- hsa-miR-335-5p

microRNA set: CCDC112
